Organism: Homo sapiens
Source: Harmonizome dataset HPO Gene-Disease Associations
Set type: phenotype
Association: gene-phenotype associations by mapping disease genes to disease phenotypes
Measurement: association by data aggregation

Genes (129):
- SNRPN (small nuclear ribonucleoprotein polypeptide N)
- ACP5 (acid phosphatase 5, tartrate resistant)
- MT-TW (mitochondrially encoded tRNA tryptophan)
- FERMT1 (FERM domain containing kindlin 1)
- TSC2 (TSC complex subunit 2)
- CCR6 (C-C motif chemokine receptor 6)
- FANCI (FA complementation group I)
- TMC8 (transmembrane channel like 8)
- UROD (uroporphyrinogen decarboxylase)
- CACNA1F (calcium voltage-gated channel subunit alpha1 F)
- SLC45A2 (solute carrier family 45 member 2)
- TERT (telomerase reverse transcriptase)
- PAH (phenylalanine hydroxylase)
- PTEN (phosphatase and tensin homolog)
- EDNRB (endothelin receptor type B)
- HPS6 (HPS6 biogenesis of lysosomal organelles complex 2 subunit 3)
- MT-TS2 (mitochondrially encoded tRNA serine 2 (AGU/C))
- CCN2 (cellular communication network factor 2)
- LAMTOR2 (late endosomal/lysosomal adaptor, MAPK and MTOR activator 2)
- FGFR2 (fibroblast growth factor receptor 2)
- MT-ND5 (mitochondrially encoded NADH dehydrogenase 5)
- PTPN22 (protein tyrosine phosphatase non-receptor type 22)
- FANCF (FA complementation group F)
- HCCS (holocytochrome c synthase)
- TERC (telomerase RNA component)
- COL7A1 (collagen type VII alpha 1 chain)
- ERF (ETS2 repressor factor)
- ERCC4 (ERCC excision repair 4, endonuclease catalytic subunit)
- SNAI2 (snail family transcriptional repressor 2)
- BTK (Bruton tyrosine kinase)
- FANCL (FA complementation group L)
- KRAS (KRas proto-oncogene, GTPase)
- SLC6A19 (solute carrier family 6 member 19)
- NHP2 (NHP2 ribonucleoprotein)
- MT-CO3 (mitochondrially encoded cytochrome c oxidase III)
- TCF4 (transcription factor 4)
- TYR (tyrosinase)
- LYST (lysosomal trafficking regulator)
- MT-TF (mitochondrially encoded tRNA phenylalanine)
- CTC1 (CST telomere replication complex component 1)
- UBE2A (ubiquitin conjugating enzyme E2 A)
- MECP2 (methyl-CpG binding protein 2)
- MT-ND4 (mitochondrially encoded NADH dehydrogenase 4)
- WRAP53 (WD repeat containing antisense to TP53)
- MT-CO1 (mitochondrially encoded cytochrome c oxidase I)
- MT-ND6 (mitochondrially encoded NADH dehydrogenase 6)
- TMC6 (transmembrane channel like 6)
- TSC1 (TSC complex subunit 1)
- CDKL5 (cyclin dependent kinase like 5)
- SDHC (succinate dehydrogenase complex subunit C)
- MT-TQ (mitochondrially encoded tRNA glutamine)
- RTEL1 (regulator of telomere elongation helicase 1)
- COX7B (cytochrome c oxidase subunit 7B)
- MEN1 (menin 1)
- SLC17A5 (solute carrier family 17 member 5)
- SOX10 (SRY-box transcription factor 10)
- KIAA0319L (KIAA0319 like)
- IRF5 (interferon regulatory factor 5)
- EPG5 (ectopic P-granules 5 autophagy tethering factor)
- PALB2 (partner and localizer of BRCA2)
- FANCE (FA complementation group E)
- OCA2 (OCA2 melanosomal transmembrane protein)
- PIK3CA (phosphatidylinositol-4,5-bisphosphate 3-kinase catalytic subunit alpha)
- MLPH (melanophilin)
- DTNBP1 (dystrobrevin binding protein 1)
- TP63 (tumor protein p63)
- IKBKG (inhibitor of nuclear factor kappa B kinase regulatory subunit gamma)
- CBS (cystathionine beta-synthase)
- NRAS (NRAS proto-oncogene, GTPase)
- CTNS (cystinosin, lysosomal cystine transporter)
- MT-TH (mitochondrially encoded tRNA histidine)
- CTSC (cathepsin C)
- SDHB (succinate dehydrogenase complex iron sulfur subunit B)
- BLOC1S3 (biogenesis of lysosomal organelles complex 1 subunit 3)
- MT-TL1 (mitochondrially encoded tRNA leucine 1 (UUA/G))
- NDN (necdin, MAGE family member)
- HLA-DRB1 (major histocompatibility complex, class II, DR beta 1)
- FANCA (FA complementation group A)
- MT-TS1 (mitochondrially encoded tRNA serine 1 (UCN))
- OCRL (OCRL inositol polyphosphate-5-phosphatase)
- MITF (melanocyte inducing transcription factor)
- FANCC (FA complementation group C)
- BLOC1S6 (biogenesis of lysosomal organelles complex 1 subunit 6)
- NOP10 (NOP10 ribonucleoprotein)
- TYRP1 (tyrosinase related protein 1)
- MYO5A (myosin VA)
- HPS1 (HPS1 biogenesis of lysosomal organelles complex 3 subunit 1)
- SDHD (succinate dehydrogenase complex subunit D)
- USB1 (U6 snRNA biogenesis phosphodiesterase 1)
- AKT1 (AKT serine/threonine kinase 1)
- AIRE (autoimmune regulator)
- BRIP1 (BRCA1 interacting DNA helicase 1)
- SLX4 (SLX4 structure-specific endonuclease subunit)
- FANCG (FA complementation group G)
- MT-CO2 (mitochondrially encoded cytochrome c oxidase II)
- KRT14 (keratin 14)
- PCNT (pericentrin)
- HRAS (HRas proto-oncogene, GTPase)
- FANCM (FA complementation group M)
- ATP7A (ATPase copper transporting alpha)
- UBE3A (ubiquitin protein ligase E3A)
- RAB27A (RAB27A, member RAS oncogene family)
- PAX3 (paired box 3)
- TINF2 (TERF1 interacting nuclear factor 2)
- KRT5 (keratin 5)
- KIT (KIT proto-oncogene, receptor tyrosine kinase)
- MC1R (melanocortin 1 receptor)
- BRCA2 (BRCA2 DNA repair associated)
- DKC1 (dyskerin pseudouridine synthase 1)
- EDN3 (endothelin 3)
- KLLN (killin, p53 regulated DNA replication inhibitor)
- HPS5 (HPS5 biogenesis of lysosomal organelles complex 2 subunit 2)
- TWIST2 (twist family bHLH transcription factor 2)
- ALAD (aminolevulinate dehydratase)
- FANCD2 (FA complementation group D2)
- ANTXR1 (ANTXR cell adhesion molecule 1)
- HPS4 (HPS4 biogenesis of lysosomal organelles complex 3 subunit 2)
- ABCB6 (ATP binding cassette subfamily B member 6 (LAN blood group))
- ADAR (adenosine deaminase RNA specific)
- FANCB (FA complementation group B)
- RAD51C (RAD51 paralog C)
- MT-ND1 (mitochondrially encoded NADH dehydrogenase 1)
- BLM (BLM RecQ like helicase)
- HFE (homeostatic iron regulator)
- AP3B1 (adaptor related protein complex 3 subunit beta 1)
- CAV1 (caveolin 1)
- LEMD3 (LEM domain containing 3)
- XPC (XPC complex subunit, DNA damage recognition and repair factor)
- UROS (uroporphyrinogen III synthase)

Gene list: hypopigmentation of the skin
A reduction of skin color related to a decrease in melanin production and deposition. (Human Phenotype Ontology, HP_0001010)
Link: http://compbio.charite.de/hpoweb/showterm?id=HP:0001010
